Cell type: B-1a cell, Bone marrow
Species: Mus musculus
Database: CellMarker 2.0
Papers: Diversification and CXCR4-Dependent Establishment of the Bone Marrow B-1a Cell Pool Governs Atheroprotective IgM Production Linked to Human Coronary Atherosclerosis. Circulation research 2019 (PMID 31549940)
Tissue: Bone marrow
Condition: normal

Marker genes (1):
- Cxcr4 (C-X-C motif chemokine receptor 4): experiment (PMID 31549940)
